Mactra chinensis: curated Gene Ontology annotations
Source: UniProt-GOA
Evidence codes: IDA direct assay

toxin biosynthetic process (biological process, GO:0009403)
- P84783 (Carbamoylase-1): involved in, IDA PMID:15501292

hydrolase activity, acting on ester bonds (molecular function, GO:0016788)
- P84783: enables, IDA PMID:15501292
